Organism: Homo sapiens
Source: Enrichr library Achilles fitness
Set type: genes whose shRNA knockdown changes the fitness of a cancer cell line more than in other lines
Resource: http://www.broadinstitute.org/achilles

Fitness increased (248):
ABCC13, ABCD2, ACAT2, ACVR2B, ACYP1, ADAMTS18, ADCYAP1R1, ADPRM, AGTR1, AGTRAP, AIF1L, ALDH7A1, AP3S2, APPBP2, AQP3, ARF5, ARHGAP15, ARHGAP26, ARID4A, ARL13B, ATG4B, ATP10A, ATP6V1C2, ATXN7, AXL,
B3GAT2, BACH2, BCLAF3, CCL7, CCNC, CD300C, CD79A, CENPN, CETN3, CHFR, CLDN18, CLIP1, CNOT4, COG3, COX7B2, CPA4, CPQ, CRADD, CTRL, CXCR6, CYP1A2, CYP2C9, DGCR2, DHRS4, DICER1,
DLX3, DNAH5, DNAI1, DPEP2, EFEMP1, ENC1, ERCC1, ETV1, EXOSC4, EZR, FBXO21, FDPS, FDPSP2, FGD5, FGF17, FLNB, GABRA3, GALNT7, GNS, GOLGA4, GPR142, GPR151, GTF2IRD1, GUCA1A, HBE1,
HLA-DRB1, HLA-DRB4, HLA-DRB5, HNRNPH3, HS3ST3B1, IDH2, IFT27, IFT54, IGF2BP1, IGF2R, IL10RB, IL27RA, INTS3, ITGA2B, ITGB3BP, KCNA6, KCNE1, KCNJ4, KIR2DL5A, KIR2DL5B, KLK1, KNDC1, KRT12, KRT19, LAMA3,
LANCL2, LRP12, LRRFIP2, LY75, LYPLA1, MAP3K14, MAP4K3, MARCO, MBD1, MC5R, MKX, MLKL, MNT, MNX1, MON1B, MPL, MTHFD1L, MYCN, NAE1, NEFL, NFIB, NID1, NIN, NLRP3, NMBR,
NONO, NPTN, NR5A1, NRIP1, NSD2, NTSR2, NUDT10, NUDT11, NUMB, NUP107, OR1B1, OR2T12, OR51F2, OR56B1, OTUB2, OXCT1, PACSIN1, PCDHB4, PDE6A, PDGFRA, PEX1, PGF, PGLS, PHLPP1, PIK3C2G,
PIK3R1, PIN1P1, PLCZ1, PLEKHG1, PLEKHG3, PLOD3, POLDIP3, POLE2, POU5F1, POU5F1B, PREPL, PRG3, PRPSAP1, PRSS35, PTER, PTGER3, PTP4A2, PXK, PZP, R3HDM2, RAB28, RALBP1, RAPH1, RDH5, REXO2,
RGS17, RHD, RNASE6, RNF19B, RNF212, RNF39, RNF7, RNPEP, ROBO3, RPP25, S1PR5, SCN1A, SCYL3, SEM1, SIN3A, SIX6, SLAMF1, SLC10A5, SLC16A5, SLC25A15, SLC25A23, SLC25A27, SLIT2, SMARCE1, SMPD1,
SOX10, SPATA8, SQOR, SRPRA, STAT6, STEAP3, STK32C, STK35, STON1, STRADA, STRN, SULT4A1, TARBP1, TAS2R14, TAS2R42, TAS2R9, TASP1, TCEA1, TCF20, TCL1A, TFB2M, TGIF1, TGIF2, THRAP3, THRB,
TRIM13, TRIM43, TRIM43B, TRPS1, TRPV5, TSC22D4, TUFT1, TVP23A, TYROBP, UCP3, UGT2B28, UGT2B4, USP17L4, VAMP7, XIAP, ZFP36L2, ZNF100, ZNF154, ZNF22, ZNF566, ZNF569, ZNF780B, ZNRF2

Fitness decreased (273):
ABCB7, ACO2, ADIPOR1, ADPRHL1, ADSL, AHCYL1, AKT1, ALYREF, AP2S1, APC, ARNT, ARPC4-TTLL3, ATF4, ATP1A3, ATP5PO, ATP6V1B2, ATP6V1G2-DDX39B, AXIN2, BCL2L1, BMI1, BRAF, C19orf48P, C1RL, CAB39, CAMKV,
CAPZB, CARS1, CASK, CBLL1, CCND1, CCT5, CDK13, CDK2, CDK6, CDK9, CENPA, CENPF, CHRFAM7A, CKAP5, CLCNKB, COMMD3-BMI1, COPB2, COPE, COX4I1, CPSF3, CRKL, CSNK1A1, CTDSP1, CTNNB1, CTNNBL1,
CUL3, CX3CR1, CYC1, CYP2A6, DDX39B, DDX46, DEPP1, DHPS, DHX30, DKC1, DNASE1L2, DUX4, DUX4L2, DUX4L3, DUX4L5, DUX4L6, DUX4L8, DUX4L9, EIF2B3, EIF2B5, EIF3F, EIF3J, EPRS1, ESPL1, EXOSC9,
FAU, FBXL19, FBXW11, FBXW7, FER, FOXA1, FOXB1, FOXK1, FRAT1, FURIN, GAP43, GATA6, GLS, GPN3, GPS1, GRHL2, GTF2F1, HARS2, HNF1B, HNRNPA1, HNRNPA1L2, HNRNPA1P10, HNRNPK, HNRNPM, HOXA13,
HOXA9, HSD17B10, HUWE1, HYOU1, IGF1R, IGFBP5, IMPG2, IQGAP1, KDM1A, KIF17, KLK4, KRAS, KRT73, L3MBTL4, LARS1, LIG1, LIMD1, LIPM, LOC728554, LRPPRC, LSM3, LSM7, LTB4R, MAN2B1, MAPK1,
MCM2, MDM4, MED12, MED19, MEN1, MOB3A, MOS, MUL1, MYB, MYEF2, MYH9, MYL12A, NAPA, NAPG, NCBP2, NDST1, NDUFB7, NDUFS1, NDUFS7, NFRKB, NME1-NME2, NQO1, NRAS, NUB1, NUP214,
NUTF2, NXF1, OGDH, OIP5, PA2G4, PAFAH1B1, PAX9, PCDHB10, PCK1, PDCD6IP, PDILT, PER2, PIAS3, PIK3CA, PLA2G2A, PMPCA, POC1A, POLD1, POLG2, POLR1F, POLR2A, POLR2C, POLR2F, PPP1CB, PPP1R16B,
PPTC7, PRDM11, PRP4K, PRPF18, PRPF3, PSIP1, PSMB7, PSMC4, PSMD14, PSMD2, PSME1, PTGER1, RAB22A, RAB6B, RABGGTA, RAC1, RAN, RBM10, RBM47, RBMX, RBMXL1, REPIN1, RGS19, RING1, RNF40,
RNPS1, RPA2, RPAP1, RPP40, RPS10, RPS10-NUDT3, RPS15, RPS15A, RPS25, RREB1, RWDD2A, SAFB, SCAP, SF3B1, SKA2, SLC30A7, SMARCA4, SMC1A, SNRPB, SNRPF, SRRM1, SRSF3, SSB, SSRP1, SSTR1,
STK17B, STX4, SUZ12, TACC3, TAF1A, TAOK1, TARDBP, TEAD2, TFAP2E, TFPI, THADA, THOC3, TLE3, TM7SF2, TMED2, TOMM40, TOP2A, TRA2A, TRAPPC8, TRMT1, TRUB2, TSG101, TTK, TUBG1, TWNK,
UBC, UBE2D3, UBQLN4, UQCRC2, UQCRQ, USP5, USP7, VARS1, VPS11, VPS13D, VPS29, VPS37A, WBP11, WFDC5, WNT10B, WNT5A, ZC3H18, ZFR, ZKSCAN4, ZMIZ1, ZNF236, ZNF579, ZNF689

Gene list: SKCO1-large intestine
